# 11861364-Table1b

Organism: Homo sapiens
Source: Harmonizome dataset GeneSigDB Published Gene Signatures
Set type: PubMedID
Association: gene-PubMedID associations by PubMedID of publication reporting gene signature
Measurement: association by data aggregation

Genes (7):
- FOXM1 (forkhead box M1)
- CCNA2 (cyclin A2)
- EZH2 (enhancer of zeste 2 polycomb repressive complex 2 subunit)
- MKI67 (marker of proliferation Ki-67)
- PCLAF (PCNA clamp associated factor)
- CDKN3 (cyclin dependent kinase inhibitor 3)
- MCM2 (minichromosome maintenance complex component 2)

Study: PMID:11861364
Link: http://genesigdb.org/genesigdb/signaturedetail.jsp?signatureId=11861364-Table1b
